Organism: Xenopus laevis
Source: Gene Ontology annotations
Aspect: molecular function
Evidence codes: IEA electronic annotation; ISS sequence or structural similarity

Genes annotated directly (1):
- setdb1.L (SET domain bifurcated 1 L homeolog): enables, ISS; IEA

GO term: histone H3K9 monomethyltransferase activity
Catalysis of the reaction: L-lysyl9-[histone H3] + S-adenosyl-L-methionine = H+ + N6-methyl-L-lysyl9-[histone H3] + S-adenosyl-L-homocysteine. This reaction is the addition of a methyl group to the unmethylated lysine residue at position 9 of histone H3, producing histone H3K9me.
Identifier: GO:0140948
Synonyms: histone H3K9 monomethylase activity; histone lysine N-monomethyltransferase activity (H3-K9 specific)
Parent terms: is a histone H3K9 methyltransferase activity
